Alphapapillomavirus 7 E7 protein (gene: E7)
Homo sapiens, Enrichr library Virus-Host PPI P-HIPSTer 2020

Set type: human proteins that interact, or are predicted to interact, with a virus or viral protein
Resource: http://phipster.org/

Genes (23):
- ESR1 (estrogen receptor 1)
- CCNB1 (cyclin B1)
- SUMO1 (small ubiquitin like modifier 1)
- SUMO2 (small ubiquitin like modifier 2)
- EGFR (epidermal growth factor receptor)
- VCAM1 (vascular cell adhesion molecule 1)
- EZR (ezrin)
- ARHGEF4 (Rho guanine nucleotide exchange factor 4)
- RB1 (RB transcriptional corepressor 1)
- FN1 (fibronectin 1)
- GRB2 (growth factor receptor bound protein 2)
- TARS1 (threonyl-tRNA synthetase 1)
- ITGA4 (integrin subunit alpha 4)
- SRC (SRC proto-oncogene, non-receptor tyrosine kinase)
- RBL1 (RB transcriptional corepressor like 1)
- ELAVL1 (ELAV like RNA binding protein 1)
- UBD (ubiquitin like modifier D)
- VARS1 (valyl-tRNA synthetase 1)
- SMAD3 (SMAD family member 3)
- SQSTM1 (sequestosome 1)
- MSN (moesin)
- BRCA1 (BRCA1 DNA repair associated)
- RBL2 (RB transcriptional corepressor like 2)
